Set: interchromatin granule
Species: Homo sapiens
Database: Harmonizome dataset COMPARTMENTS Text-mining Protein Localization Evidence Scores
Description: A class of nuclear body measuring 20-25 nm in diameter and distributed throughout the interchromatin space, linked together by thin fibrils. They are believed to be storage centers for various snRNAs, snRNPs, serine/arginine-rich proteins and RNA polymerase II. A typical mammalian cell contains 25-50 clusters of interchromatin granules. Interchromatin granule clusters do not contain the heterogeneous nuclear RNA-binding proteins (hnRNPs). (Gene Ontology, GO_0035061)
Set type: cellular component
Association: protein-cellular component associations from automated text-mining of biomedical literature
Measurement: association by text-mining

Genes (72):
SRSF2, COIL, CBS, TPH2, ABT1, NXF1, HNRNPC, GGNBP1, TUG1, KDM1A, HNRNPDL, PSMD13, CCNC, CEACAM3, RNASE1, ATE1, CDK8, RBM5, NPB, RARS2, EPRS1, CPSF6, PSPC1, FBLL1, SLC6A4,
RAE1, SMC6, CLK1, MEOX2, SNRPA, SSX1, CNGB1, EIF4A3, MAGOHB, MAGOH, CCNH, FUS, SRSF1, DRD2, WARS1, ETFA, PLCB1, SMC5, RBM10, SOCS1, DEK, PROCR, HTR1A, CPSF1, RARS1,
IFNGR1, HSPB1, SLBP, NONO, RBMY1F, U2AF2, DNTT, PABPN1, CYLD, PPP1CC, HEXIM1, RBMY1J, FCGR2A, STAT2, PTPA, HNRNPK, PPP1CA, EDNRB, RANBP2, ESR1, ITGA2, PABPC1
